Organism: Homo sapiens
Source: Harmonizome dataset Reactome Pathways 2024
Set type: pathway
Association: protein-pathway associations from curated pathways
Measurement: association by literature curation

Genes (22):
- ABCD4 (ATP binding cassette subfamily D member 4)
- ACACA (acetyl-CoA carboxylase alpha)
- AMN (amnion associated transmembrane protein)
- BTD (biotinidase)
- CBLIF (cobalamin binding intrinsic factor)
- CD320 (CD320 molecule)
- CUBN (cubilin)
- HLCS (holocarboxylase synthetase)
- LMBRD1 (LMBR1 domain containing 1)
- MCCC1 (methylcrotonyl-CoA carboxylase subunit 1)
- MCCC2 (methylcrotonyl-CoA carboxylase subunit 2)
- MMAA (metabolism of cobalamin associated A)
- MMAB (metabolism of cobalamin associated B)
- MMACHC (metabolism of cobalamin associated C)
- MMADHC (metabolism of cobalamin associated D)
- MMUT (methylmalonyl-CoA mutase)
- MTR (5-methyltetrahydrofolate-homocysteine methyltransferase)
- MTRR (5-methyltetrahydrofolate-homocysteine methyltransferase reductase)
- PC (pyruvate carboxylase)
- PCCA (propionyl-CoA carboxylase subunit alpha)
- PCCB (propionyl-CoA carboxylase subunit beta)
- TCN2 (transcobalamin 2)

Gene list: Defects in vitamin and cofactor metabolism
Link: https://reactome.org/PathwayBrowser/#/R-HSA-3296482
